microRNA set: beta-catenin-ICAT complex (GO:1990711)
Species: Rattus norvegicus
Database: miEAA, GO Annotations indirect mature

microRNAs (1):
rno-miR-200a-3p
